Organism: Homo sapiens
Source: Harmonizome dataset HMDB Metabolites of Enzymes
Set type: metabolite
Association: protein-metabolite associations by manual literature curation
Measurement: association by literature curation

Genes (34):
APOA1, APOA4, APOA5, APOB, APOC3, APOE, CD36, CEL, CES1, CETP, CPT1A, CPT1B, CPT2, DGAT1, DGAT2, LIPA, LIPC, LIPE, LIPF, LIPG, LPL, MGLL, MOGAT1, MOGAT2, MOGAT3,
MTTP, P4HB, PLB1, PNLIP, PNLIPRP1, PNLIPRP2, PNPLA3, PNPLA4, SLC27A1

Set: TG(20:0/22:0/20:2n6)
Link: http://www.hmdb.ca/metabolites/HMDB45620
